# PC(16:0/24:1(15Z))

Organism: Homo sapiens
Source: Harmonizome dataset HMDB Metabolites of Enzymes
Set type: metabolite
Association: protein-metabolite associations by manual literature curation
Measurement: association by literature curation

Genes (77):
ABCB4, APOA5, ARFGAP1, ATP10A, ATP10B, ATP10D, ATP11A, ATP11B, ATP11C, ATP8A1, ATP8A2, ATP8B1, ATP8B2, ATP8B3, ATP8B4, ATP9A, BDH1, CEPT1, CHKA, CHPT1, CLC, LCAT, LPCAT1, LPCAT2, LPCAT3,
LRAT, LYPLA1, LYPLA2, MOGAT2, PCTP, PCYT1A, PCYT1B, PEBP1, PEBP4, PEMT, PITPNA, PITPNB, PITPNM1, PITPNM2, PITPNM3, PLA2G10, PLA2G12A, PLA2G12B, PLA2G15, PLA2G1B, PLA2G2A, PLA2G2C, PLA2G2D, PLA2G2E, PLA2G2F,
PLA2G3, PLA2G4A, PLA2G4B, PLA2G4C, PLA2G4D, PLA2G4E, PLA2G4F, PLA2G5, PLA2G6, PLB1, PLCD3, PLD1, PLD2, PLD3, PLD4, PLD6, PLSCR1, PLSCR2, PLSCR3, PLSCR4, PLSCR5, PLTP, PNPLA6, PTDSS1, SCGB1A1,
SGMS1, SGMS2

Link: http://www.hmdb.ca/metabolites/HMDB07993
